GO term: mature chylomicron
Species: Canis lupus familiaris
Database: Gene Ontology annotations
Description: A chylomicron that contains apolipoprotein C2 (APOC2), a cofactor for lipoprotein lipase (LPL) activity, and has a mean diameter of 500 nm and density of 0.95g/ml. Mature chylomicron particles transport exogenous (dietary) lipids from the intestines to other body tissues, via the blood and lymph.
Identifier: GO:0034359
Parent terms: is a chylomicron
Aspect: cellular component
Evidence codes: IBA biological aspect of ancestor; IEA electronic annotation

Genes annotated directly (1):
- APOB (apolipoprotein B): part of, IBA; IEA
